Organism: Mus musculus
Source: miEAA, GO Annotations indirect mature

microRNAs (8):
mmu-miR-185-5p, mmu-miR-200a-3p, mmu-miR-203-5p, mmu-miR-324-3p, mmu-miR-434-3p, mmu-miR-680, mmu-miR-690, mmu-miR-9-5p

microRNA set: regulation of centriole-centriole cohesion (GO:0030997)
